Disease: long QT syndrome 10
Species: Homo sapiens
Database: Rat Genome Database disease ontology annotations
Description: A long QT syndrome that has material basis in dominant inheritance of mutation in the SCN4B gene on chromosome 11q23.3.
Identifier: DOID:0110651
Synonyms: LQT10; SCN4B-RELATED CONDITION
Parent terms: is a autosomal dominant disease; is a long QT syndrome
Child terms with annotated genes: Familial Atrial Fibrillation 17 (1)
Evidence codes: EXP inferred from experiment; IAGP association of genotype and phenotype

Genes annotated directly (1):
- SCN4B (sodium voltage-gated channel beta subunit 4): EXP from CTD; IAGP from ClinVar; IAGP from OMIM; 7 more
